Organism: Homo sapiens
Source: miEAA, miRPathDB GO Biological process mature

microRNAs (1):
hsa-miR-200a-3p

microRNA set: adult heart development
